GO term: mitochondrial S-adenosyl-L-methionine transmembrane transport
Species: Xenopus laevis
Database: Gene Ontology annotations
Description: The process in which S-adenosyl-L-methionine is transported across a mitochondrial membrane, into or out of the mitochondrion.
Identifier: GO:1990543
Parent terms: is a S-adenosyl-L-methionine transmembrane transport
Aspect: biological process
Evidence codes: ISS sequence or structural similarity

Genes annotated directly (1):
- slc25a26.L (solute carrier family 25 (S-adenosylmethionine carrier), member 26 L homeolog): acts upstream of or within, ISS
